Organism: Homo sapiens
Source: miEAA, miRWalk GO mature

microRNAs (50):
- hsa-let-7b-5p
- hsa-let-7c-5p
- hsa-miR-1-3p
- hsa-miR-100-5p
- hsa-miR-125a-5p
- hsa-miR-1303
- hsa-miR-130a-3p
- hsa-miR-133b
- hsa-miR-149-5p
- hsa-miR-155-5p
- hsa-miR-15b-5p
- hsa-miR-16-5p
- hsa-miR-186-5p
- hsa-miR-199a-3p
- hsa-miR-204-5p
- hsa-miR-206
- hsa-miR-21-5p
- hsa-miR-22-3p
- hsa-miR-23b-3p
- hsa-miR-24-3p
- hsa-miR-26a-5p
- hsa-miR-28-5p
- hsa-miR-30a-5p
- hsa-miR-31-5p
- hsa-miR-320a-3p
- hsa-miR-320c
- hsa-miR-335-5p
- hsa-miR-340-5p
- hsa-miR-342-3p
- hsa-miR-34a-5p
- hsa-miR-34b-3p
- hsa-miR-34b-5p
- hsa-miR-34c-5p
- hsa-miR-425-5p
- hsa-miR-449a
- hsa-miR-449b-5p
- hsa-miR-484
- hsa-miR-562
- hsa-miR-633
- hsa-miR-744-5p
- hsa-miR-760
- hsa-miR-766-3p
- hsa-miR-769-3p
- hsa-miR-769-5p
- hsa-miR-874-3p
- hsa-miR-877-3p
- hsa-miR-877-5p
- hsa-miR-92a-1-5p
- hsa-miR-92a-3p
- hsa-miR-92b-3p

microRNA set: GO0010800 positive regulation of peptidyl threonine phosphorylation
